Compound: LUF-5980
Species: Homo sapiens
Database: Probes & Drugs

Targets (4):
- ADORA1 (adenosine A1 receptor): cellular pActivity 9.21
- ADORA2A (adenosine A2a receptor): cellular pActivity 6.64
- ADORA2B (adenosine A2b receptor): biochemical pActivity 6.52
- ADORA3 (adenosine A3 receptor): cellular pActivity 8.14
